Phenotype: female germline ring canal inner rim
Species: Drosophila melanogaster
Database: FlyBase phenotype annotations (phenotypic class, or the anatomical structure affected)

Genes whose perturbation gives this phenotype (1):
- hts (hu li tai shao): hts<I775fs> PMID:32883702
